Disease: Unilateral Deafness with Delayed Endolymphatic Hydrops
Species: Homo sapiens
Database: Rat Genome Database disease ontology annotations
Identifier: DOID:9001197
Parent terms: is a Unilateral Hearing Loss
Evidence codes: ISO sequence orthology

Genes annotated directly (1):
- PHEX (phosphate regulating endopeptidase X-linked): ISO PMID:18289812
